# GOBP_REGULATION_OF_INTESTINAL_CHOLESTEROL_ABSORPTION

Organism: Mus musculus
Source: MSigDB 2026.2.Mm, GO biological process

regulation of intestinal cholesterol absorption

Members (10):
- Apoa2 (apolipoprotein A-II)
- Abcg5 (ATP binding cassette subfamily G member 5)
- Apoa4 (apolipoprotein A-IV)
- Cyp8b1 (cytochrome P450, family 8, subfamily b, polypeptide 1)
- Enpp7 (ectonucleotide pyrophosphatase/phosphodiesterase 7)
- Lep (leptin)
- Soat2 (sterol O-acyltransferase 2)
- Lpcat3 (lysophosphatidylcholine acyltransferase 3)
- Abcg8 (ATP binding cassette subfamily G member 8)
- Apoa1 (apolipoprotein A-I)

Exact source: GO:0030300
